Organism: Homo sapiens
Source: ChEA3 tissue library, adipose
Content: genes co-expressed with the factor in samples of this tissue

Co-expressed genes (300):
TOMM70 RANBP6 FASTKD2 FASTKD3 KLHL20 SLC25A46 AASDH CAAP1 ABHD10 MRPL50 COIL LZIC GUF1 ATAD1 USO1 TSNAX ZBTB6 VEZT ELMOD2 KYAT3 POT1 MICU2 MANEA MTFR1 ACTR6
IARS2 RMND1 FPGT GNPAT CMTR2 TRMT10C RRN3 MED7 ABCD3 TCAIM POLR2B BAG5 RBBP9 SAXO6 ZNF354A HSD17B4 FASTKD1 TMED5 ZFP28 ALG6 GPR180 MIS12 ZBED8 MBLAC2 CCDC126
TMEM167A TRAPPC13 FBXO28 ABRAXAS2 THAP1 RBM18 PDIK1L LMBRD2 RARS2 PNPLA8 ZNF189 SLC30A6 VAMP7 NUDT12 ZNF597 TTC33 RNF170 TRMT10A DCLRE1A STYX FAM114A2 ZNF491 ARL6 TMEM135 PDSS2
HSDL2 QRSL1 CHCHD7 C10orf88 HLTF LIG4 DCPH1 LDAH ZNF770 ARMCX5 TFAM TMCO1 ANKRA2 PREPL SCARB2 LYPLA1 MMGT1 DIXDC1 PSMD10 RPE GFM1 ARMC1 SDAD1P1 COX15 ABCB10
BTBD1 UFM1 ARL6IP1 TMED10 PRMT9 TRIM23 KLHL12 CCDC43 C2orf69 FAM218A ZNF582 MTRF1 PRELID3B NDUFAF7 SHLD2 OTUD6B AGPS NECAP1 YME1L1 PDCD6IP RAP2A AP1AR ETAA1 GTF2H3 AGK
DCAF17 DNAJC28 SLC67A2 MKRN2 PCGF6 OSGEPL1 SPRTN DDX20 THAP9 COQ3 ZNF138 RBM45 ARMC8 NBN LNP1 ATL2 ARB2A MTERF2 PRXL2A RHOT1 NUP54 TRMT1L CEP20 MAGT1 UPRT
HELQ VPS45 STEEP1 LRRC40 SLC9A6 ZBED8L PPP2R3C HSDL1 IBTK ZNF260 MOSPD2 PLEKHA8P1 LYRM2 AZI2 MRPS35 KPNA1 AFG3L2 DUS4L CETN2 FAM217B ZW10 TDG IDH1 HADHB HADHA
TIPRL RRM2B TMT1A CUL2 AK3 METTL18 CDC40 NXT2 ZNF501 POLR3F ARL6IP5 UHMK1 TRMT11 GTF3C3 ZHX1 ZNF879 CCNG1 TBK1 NKIRAS1 PSMC6 UBA3 CBR4 PPP4R2 DORIP1 NNT
PPP1R3D RPRD1A DNAJC24 IMPACT CUL5 ZNF613 COPS4 GIN1 SLC30A9 GFPT1 TRIAP1 ZNF45 AIRIM MRPL30 GHITM GTPBP8 ZNF155 STX12 SCP2 RAB33B PRPSAP2 SLC25A12 AK6 SMARCAD1 ACER3
OPA1 SLC35A5 PSMA4 OXSM RCBTB1 TEFM CPNE3 NCBP2 GBE1 UQCRC2 MMADHC COMMD8 MSANTD4 MRPL1 AKAP10 SEPSECS FYTTD1 ERCC8 APPBP2 ATP2C1 SCOC SIKE1 C1orf74 NAA30 ATG4A
ERLIN2 CTD-2331H12.5 FIG4 RLIG1 PEX12 ECI2 CGGBP1 NCOA4 PLRG1 ANKRD13C LANCL1 EIF2A GTF2E1 MTIF2 DCTN4 OMA1 MRPS10 SKIC3 ZCCHC10 DLD NAA50 SMU1 MRPS14 HSF2 FAM8A1
DESI2 EIF2S1 RP2 E2F6 CHCHD3 CGRRF1 CASP7 DENR RAB3GAP1 SLC39A9 UBQLN1 URI1 TM7SF3 SLC66A1LP RBAK PUS3 ZUP1 DNAJC25-GNG10 COX11 PRMT3 GLO1 TCP1 ZNF17 PMS2 NADK2

Transcription factor: TIGD7 (tigger transposable element derived 7)
